# sea-2 (Signal element on autosome protein 2)

Organism: Caenorhabditis elegans
Source: ChIP-Atlas target genes
Method: ChIP-seq peaks within 5 kb of the transcription start site, averaged over public experiments; at most 1,000 genes are listed

Genes ranked by mean peak score (310):
F52G2.3, dnc-6, Y54E10A.10, clc-22, Y14H12A.1, pef-1, fbxa-55, lgx-1, C54G7.1, Y48D7A.1, Y41G9A.6, 2L52.1, nas-30, C24H10.4, C24H10.3, srv-22, srv-21, srv-19, sri-63, btb-17, F39E9.14, npr-30, fbxa-6, cTel54X.2, Y50D4B.2,
frm-5.2, srz-32, grd-3, grd-13, C04C3.7, lgc-26, nlp-56, Y57G11C.8, Y57G11C.1130, hex-5, B0403.6, ZK1086.3, ZK1086.2, fbxa-190, F56C3.7, cTel55X.1, idpp-2, nas-6, nhr-244, ZK1025.8, ZK1025.2, Y80D4G.2, R13A5.11, cpn-3, str-222,
str-221, Y46H3D.1, prhg-1, nlp-46, lgmn-1, T28H10.2, ule-5, Y62H9A.8, Y62H9A.7, srsx-25, Y62E10A.3, W02A2.8, Y73F4A.2, Y73F4A.1, C55C3.8, clec-9, vha-7, C26H9A.3, fbxa-169, C31C9.9, unc-30, best-2, B0564.2, tbb-4, memb-1,
srg-34, pot-3, nhr-259, srh-209, Y51A2B.9, Y51A2B.16, Y102F5A.1, wve-1, R06C1.4, tmed-13, acr-25, Y73B6BL.27, egas-3, egas-1, col-42, pudl-2, pudl-1, clec-80, Y54G2A.48, Y7A5A.7, fbxa-75, fbxa-35, fbxa-28, Y43F8B.2, stha-3,
ttr-17, cyp-33C9, Y73C8C.4, Y119C1B.3, trf-2, nas-29, F58A6.5, F58A6.1, dbd-18, haf-7, Y106G6E.4, gei-1, Y71A12B.12, srb-16, nsph-3.1, Y69E1A.1, snf-7, clec-47, ZK1010.8, ZK1010.10, set-15, nhr-104, R11E3.1, Y34F4.3, clc-23,
K08D8.6, K08D8.12, K08D8.11, K08D8.1, msp-51, msp-113, ZK354.7, ZK354.6, Y81B9A.2, Y81B9A.1, lec-4, gmeb-3, C44F1.1, Y20C6A.4, str-66, pes-10, Y49G5A.1, Y119C1B.11, lgc-35, sre-47, Y39G8B.9, Y39G8B.13, Y39G8B.10, ssp-36, msp-79,
F44E5.5, F44E5.4, vha-19, Y55H10A.2, Y46G5A.28, srj-6, srh-246, srh-245, F31F4.17, srz-9, fbxa-208, scrm-2, ZK1053.2, ZK1053.1, efhc-1, che-10, fbxa-77, fbxa-76, nlp-55, vet-6, idpb-3, C04G6.6, C04G6.2, C04G6.13, idpb-1,
mpz-6, arrd-2, Y51B9A.6, Y51B9A.5, ZC334.7, H19J13.2, C04B4.6, C04B4.1, clec-135, Y51B9A.7, C16A11.7, ceh-90, srv-14, Y75D11A.6, acd-5, str-52, srbc-20, F22F7.12, C45H4.21, C45H4.13, ugt-24, C49A9.6, C49A9.5, C49A9.10, T13G4.4,
T13G4.1, C46H3.1, tir-1, mys-2, srbc-27, T27C5.10, Y102A11A.1, tbx-38, srd-74, C24H11.5, C24H11.2, C24H11.1, pes-2.2, pes-2.1, srt-28, C24B9.3, txt-14, srbc-19, Y51A2D.13, C50A2.3, Y47H10A.5, Y47H10A.4, Y47H10A.3, scl-19, asp-19,
asp-18, snt-5, Y53G8AR.1, Y81B9A.3, madd-2, Y46G5A.39, Y97E10AL.1, Y57G11A.4, Y60A9.3, H09F14.1, Y23H5B.3, alg-2, glb-11, Y1A5A.1, C36E8.6, fbxb-99, Y8A9A.2, C53C11.4, Y61B8B.3, F20B10.3, clec-163, K08E7.8, K08E7.6, asna-1, M01E5.2,
fbxc-23, csp-1, csc-1, Y75B7B.2, Y75B7B.1, Y32F6A.5, rgs-8.2, rgs-8.1, fbxa-41, fbxa-40, pck-2, R11A5.6, nas-28, Y41E3.19, Y41E3.13, arrd-1, T04B8.1, fezf-1, Y38H8A.12, sdz-19, mihp-1, srbc-24, nssp-40, Y73B6BL.270, F31E9.6,
oac-12, irld-1, Y23H5B.8, pqn-51, exc-14, cwp-4, K11D12.14, K11D12.12, fmo-2, R102.1, K08C7.6, K08C7.4, rom-3, anoh-1, Y43F4A.4, Y43F4A.3, Y58A7A.2, Y58A7A.1, mes-4, col-52, col-162, ceh-17, Y2H9A.6, D1007.3, pqn-21,
fbxa-221, elk-2, Y105E8B.9, plep-1, nxnr-1, ifbp-1, srx-125, srg-46, ftt-2, F32H5.4
